PMC4299512 F1
Homo sapiens, Enrichr library PFOCR Pathways 2023

Study: PMC4299512
Set type: genes read from a pathway figure of a published paper
Resource: https://pfocr.wikipathways.org/

Genes (9):
- SGK1 (serum/glucocorticoid regulated kinase 1)
- MTOR (mechanistic target of rapamycin kinase)
- PTEN (phosphatase and tensin homolog)
- TSC1 (TSC complex subunit 1)
- PDK1 (pyruvate dehydrogenase kinase 1)
- RHEB (Ras homolog, mTORC1 binding)
- GSK3B (glycogen synthase kinase 3 beta)
- RICTOR (RPTOR independent companion of MTOR complex 2)
- TSC2 (TSC complex subunit 2)
